# Coronary sinus atrial septal defect

Organism: Homo sapiens
Source: Human Phenotype Ontology gene annotations

An atrial septal defect characterized by a deficiency in the tissue separating the coronary sinus from the left atrium (LA). This results in partial or complete unroofing of the coronary sinus leading to a predominantly left-to-right shunt through the coronary sinus (LA to coronary sinus to right atrium [RA]). The orifice of the ostium is frequently large because of the increased flow. From the RA side, the defect is located at the level of the coronary sinus ostium and may also include some deficiency in atrial tissue around the ostium. From the LA side, the size can be variable depending on the degree of unroofing of the coronary sinus. There is partial (either focal or fenestrated) or complete absence of the roof of the CS, which results in a communication between the CS and the LA. Unroofed CS is the rarest type of atrial septal defect. It is often associated with persistent left superior vena cava (LSVC) and other forms of complex congenital heart disease, usually heterotaxia syndromes.

Genes with this phenotype in their diseases (1):
- TBX5 (T-box transcription factor 5): Holt-Oram syndrome (OMIM:142900, 1/153)

Identifier: HP:0011643
Synonyms: Unroofed coronary sinus
Parent terms: is a Atrial septal defect; is a Abnormal coronary sinus morphology
